Highly expressed in Ventral midbrain derived
Rattus norvegicus, miEAA, Cellular miRNAome Highly expressed mature

microRNAs (7):
- rno-miR-10a-5p
- rno-miR-10b-5p
- rno-miR-181a-5p
- rno-miR-191a-5p
- rno-miR-21-5p
- rno-miR-92a-3p
- rno-miR-92b-3p
